positive regulation of brown fat cell differentiation
Mus musculus, Gene Ontology annotations

Any process that increases the rate, frequency, or extent of brown fat cell differentiation. Brown fat cell differentiation is the process in which a relatively unspecialized cell acquires specialized features of a brown adipocyte, an animal connective tissue cell involved in adaptive thermogenesis. Brown adipocytes contain multiple small droplets of triglycerides and a high number of mitochondria.

Identifier: GO:0090336
Parent terms: is a positive regulation of fat cell differentiation; is a regulation of brown fat cell differentiation
Regulates: positively regulates brown fat cell differentiation
Aspect: biological process
Evidence codes: IBA biological aspect of ancestor; IDA direct assay; IEA electronic annotation; IMP mutant phenotype; ISO sequence orthology; ISS sequence or structural similarity

Genes annotated directly (18):
- Tfe3 (transcription factor E3): involved in, IMP PMID:27913603
- Six1 (sine oculis-related homeobox 1): involved in, IMP PMID:27923061
- Mapk14 (mitogen-activated protein kinase 14): acts upstream of or within, IMP PMID:23977283
- Sox13 (SRY (sex determining region Y)-box 13): involved in, IMP PMID:27923061
- Mecom (MDS1 and EVI1 complex locus): acts upstream of or within, IMP PMID:24703692 | involved in, IEA
- Vstm2a (V-set and transmembrane domain containing 2A): involved in, IMP PMID:28052263; IEA; ISO
- Zbtb7b (zinc finger and BTB domain containing 7B): involved in, IMP PMID:28784777
- Napepld (N-acyl phosphatidylethanolamine phospholipase D): involved in, IMP PMID:25757720
- Fndc5 (fibronectin type III domain containing 5): involved in, IDA PMID:22237023; IBA
- Hnrnpu (heterogeneous nuclear ribonucleoprotein U): involved in, IMP PMID:28784777
- Pim1 (Pim1, proto-oncogene, serine/threonine kinase): involved in, IMP PMID:27923061
- Cbx4 (chromobox 4): involved in, IDA PMID:29539416
- Metrnl (meteorin, glial cell differentiation regulator-like): involved in, IDA PMID:24906147; IBA
- Rreb1 (ras responsive element binding protein 1): involved in, IMP PMID:27923061
- Ffar4 (free fatty acid receptor 4): involved in, IMP PMID:29343498
- Prdm16 (PR domain containing 16): acts upstream of or within, IMP (occurs in mesenchymal stem cell of adipose tissue; occurs in brown fat; positively regulates brown fat cell differentiation) PMID:24703692 | involved in, IEA
- Ptgs2 (prostaglandin-endoperoxide synthase 2): involved in, IMP PMID:20448152
- Bmp7 (bone morphogenetic protein 7): involved in, ISS; IEA; ISO
